WASH complex
Homo sapiens, Enrichr library Jensen COMPARTMENTS

Set type: proteins located in a subcellular compartment
Resource: http://compartments.jensenlab.org/

Genes (9):
FAM21D, CAPZA1, WASH4P, WASHC5, CAPZB, WASH6P, WASHC4, WASHC2C, WASHC2A
